Organism: Homo sapiens
Source: Enrichr library DepMap WG CRISPR Screens Broad CellLines 2019
Set type: genes whose CRISPR knockout reduces the fitness of a cancer cell line
Resource: https://depmap.org/

Genes (412):
TBC1D28, CEP135, MRPS28, CDCA3, COQ5, DPH5, DPPA5, LOXL3, PI4KB, KXD1, KDSR, ELOA, POLR1G, QRICH1, MRPL22, CSDE1, PALB2, EIF2AK4, TBP, RBIS, DARS2, GART, RPUSD3, SAP130, INO80B,
TBC1D20, CSNK2A3, STT3B, COPS9, WSB2, SPTSSA, INTS12, FASN, CAD, GPHRA, ZEB2, PEX1, PTAR1, UBE2O, CEP55, ARHGEF7, SNRPB2, KHDC4, TADA1, ZC3H10, PSAT1, KPNA6, OVCA2, PARN, HIKESHI,
NDUFC2, MGAT1, TRMT61A, LENG1, HAO2, NDUFA10, CIP2A, DET1, ADSS2, SLC4A7, SLX9, COX11, DPH1, TMEM240, AHCYL1, PPM1G, HS6ST1, PRAMEF17, EIF3J, WDR83OS, NFYA, TTF1, TAF6L, WARS2, CCDC106,
TOX4, WDR83, H2BC18, NOA1, RRAGA, PPP2R2A, IFNLR1, RBM5, LST1, TIPRL, ASNS, C18orf32, PTMA, SMARCA5, TUBD1, SETD1B, SEPHS1, POLG, MTMR6, TRUB2, UBE2G2, IPO5, PTDSS1, MRPL23, KIF15,
PFDN4, OGDH, TFAP2A, ITPK1, BRD2, SP2, UMPS, PSMF1, TADA2B, GABPB1, OBP2A, GOLGA8R, CTXN1, TSSK3, CEP152, WRAP53, CIT, UQCC2, COX20, MTERF3, PPP1R14B, RPUSD4, COA6, PTCD1, ZC3H11A,
TRIM49C, RER1, C19orf67, MRPS2, SLC39A10, DNAJC13, SMCR8, KMT2D, DNAJA1, IPPK, IRS2, C19orf25, KIF2C, CDK2AP2, PAXIP1, PRCC, PACS1, MEMO1, COX6B1, PRODH2, SOX10, UBE2F, ATIC, SDHAF1, CYB5R4,
CYP4F11, MAD2L1BP, LYZL4, CHCHD3, DPY30, MRPS17, COX19, CCND3, H4C12, RPL22L1, COG7, CCDC6, MAPK1, CCP110, BRAF, RBM23, VAC14, UBIAD1, RBM4, BLTP3A, MTRNR2L6, AMD1, SOX9, WDTC1, VDAC1,
RAB18, CHAMP1, TOMM70, NKX2-5, FZR1, NMNAT1, EMC2, SLC25A22, CAMSAP2, RPRD2, TEPSIN, SMARCA4, BRIP1, CEP68, CPAP, OSBP, PRUNE1, WDR48, NME6, ALDH18A1, TYMS, JHY, NDUFA5, DDN, UBE2S,
CRTC2, PTP4A1, EPC2, CLK2, NAA40, ELOF1, CYB5B, CPAMD8, RBM18, MRPL58, SREBF1, ZDHHC16, NARS2, FETUB, NPIPB5, COX6A1, MALSU1, PAK2, TMEM242, LCE1E, EMSY, HES6, MTMR9, IDH3A, UXS1,
SLC25A1, KHSRP, SGO2, SNAP29, BRD1, TM9SF2, CCNC, KCTD10, BTAF1, STAMBP, GATB, MAPRE1, COQ7, CTDSPL2, KRTAP4-7, OST4, FANCF, MTERF4, DNAJB6, GTPBP10, ATP5MG, HEATR3, RNF103, ARPC2, DPPA2,
RIPOR3, MRPL47, PIAS1, UQCC1, CERCAM, DIDO1, WDR54, XRCC4, NDUFS1, NDUFB3, ZBTB7A, PLGLB2, GON4L, MED24, NDUFB7, CENPO, MDM2, DPH2, MRPS30, TSC22D2, ZNF133, PLAC8, NSUN4, WWTR1, ZFR,
LCMT1, RFK, ADNP, EEF1E1, ARMH3, TYW1B, H1-4, CRTC3, GLRX3, ARHGAP11B, VPS16, FKBP4, ACACA, MTG1, ASPM, CENPP, CCS, KIF20A, LSM10, MCM10, AAAS, TRMT1, COG6, CS, RPIA,
VDAC2, DNM1, FRG1, BAG2, NOAZFP, RNH1, GADD45GIP1, AKR7A3, PABIR1, PSMD9, SLC38A2, ZNHIT1, DOLPP1, ELAVL1, RBX1, MRPL44, ELP4, ATAD3B, ANKRD11, CCDC12, VPS72, KNTC1, UBQLN1, DDA1, ASS1,
E2F1, ACLY, MED27, SCAF4, GET4, MAP2K2, NIPBL, LEO1, ITGAV, OR7G2, ZNF593, UBAP2L, GAL3ST4, ARMC5, UBE2C, SP3, RMND5A, PRP4K, CDK4, MRPS18C, RPL13A, FH, CEP295, MED23, DAZAP1,
MITF, ABCG1, C10orf95, DOCK7, DCPS, UCHL5, SCGB2A1, SREK1, MRPL37, PDCD6IP, MRPL48, CDK13, CENPU, CHLSN, NDUFS8, PRKACA, PCNT, CASC3, NSD1, ATF7IP, ME2, CIRSR, CCDC137, GOLGA6L10, DLST,
PEF1, MTRFR, CERS2, STK40, FDX1, FPGS, BPTF, MS4A8, ARHGAP11A, MPND, KIF6, ATP1B3, TUBA4A, H2AC18, FMO1, SLC31A1, ARHGAP1, OXSM, NDUFB9, TNPO1, PRAMEF5, MUS81, PAGR1, PAICS, OPA1,
RFFL, TRNP1, NXT1, USE1, RNF115, RAC3, MXRA7, LIN52, FSAF1, EGLN1, ECT2L, PRKACB

Gene list: IGR-1
